Organism: Mus musculus
Source: miEAA, miRTarBase mature

microRNAs (2):
- mmu-miR-878-3p
- mmu-miR-3102-3p

microRNA set: Cplx3
